microRNA set: HOXB2
Species: Homo sapiens
Database: miEAA, miRTarBase mature

microRNAs (4):
- hsa-miR-4762-5p
- hsa-miR-188-3p
- hsa-miR-605-5p
- hsa-miR-17-3p
